Gene list: MRPL32
Species: Homo sapiens
Database: Enrichr library BioPlex 2017
Set type: proteins that physically interact with the named protein or belong to its complex
Resource: http://bioplex.hms.harvard.edu/

Genes (16):
- MRPL10 (mitochondrial ribosomal protein L10)
- MRPL4 (mitochondrial ribosomal protein L4)
- RPS8 (ribosomal protein S8)
- MRPL39 (mitochondrial ribosomal protein L39)
- MRPL12 (mitochondrial ribosomal protein L12)
- MRPL28 (mitochondrial ribosomal protein L28)
- MRPL50 (mitochondrial ribosomal protein L50)
- RRS1 (regulator of ribosome synthesis 1)
- MRPL47 (mitochondrial ribosomal protein L47)
- RPL18 (ribosomal protein L18)
- RPL13 (ribosomal protein L13)
- HNRNPA1 (heterogeneous nuclear ribonucleoprotein A1)
- MRPL42 (mitochondrial ribosomal protein L42)
- MRPL41 (mitochondrial ribosomal protein L41)
- MRPS30 (mitochondrial ribosomal protein S30)
- ZC3H3 (zinc finger CCCH-type containing 3)
